GO term: IgE B cell receptor complex
Species: Mus musculus
Database: Gene Ontology annotations
Description: An IgE immunoglobulin complex that is present in the plasma membrane of B cells and is composed of two identical immunoglobulin heavy chains of the IgE isotype and two identical immunoglobulin light chains and a signaling subunit, a heterodimer of the Ig-alpha and Ig-beta proteins.
Identifier: GO:0071744
Synonyms: membrane-bound IgE; surface IgE
Parent terms: is a B cell receptor complex; is a IgE immunoglobulin complex
Aspect: cellular component
Evidence codes: ISO sequence orthology

Genes annotated directly (1):
- Ighe (Immunoglobulin heavy constant epsilon): part of, ISO
